Organism: Danio rerio
Source: Gene Ontology annotations
Aspect: cellular component
Evidence codes: IBA biological aspect of ancestor

Genes annotated directly: is active in, IBA (6):
kctd12b, nrxn1a, nrxn1b, nrxn3a, nrxn3b, otofa

GO term: presynaptic active zone membrane
The membrane portion of the presynaptic active zone; it is the site where docking and fusion of synaptic vesicles occurs for the release of neurotransmitters.
Identifier: GO:0048787
Synonyms: active zone plasma membrane; active zone pre-synaptic plasma membrane; active zone presynaptic plasma membrane; pre-synaptic active zone membrane
Parent terms: is a synaptic membrane; part of presynaptic membrane; part of presynaptic active zone
